# Glutaric Aciduria Type I

Organism: Homo sapiens
Source: SMPDB, Enrichment Map gene sets

Genes (14):
ACAA2 ACADL ACADM ACADS ACADSB ACADVL ACAT1 ACSL1 CPT1A CPT2 ECHS1 GCDH HADHA HADHB

Identifier: SMP0000185
